Organism: Homo sapiens
Source: Enrichr library Rummagene kinases
Set type: gene sets mined from supplementary tables of open-access papers
Resource: https://rummagene.com/

Genes (14):
- ACTA2 (actin alpha 2, smooth muscle)
- CCDC97 (coiled-coil domain containing 97)
- CRISPLD2 (cysteine rich secretory protein LCCL domain containing 2)
- ELN (elastin)
- GRID2 (glutamate ionotropic receptor delta type subunit 2)
- HS3ST4 (heparan sulfate-glucosamine 3-sulfotransferase 4)
- KCNMA1 (potassium calcium-activated channel subfamily M alpha 1)
- KCNQ5 (potassium voltage-gated channel subfamily Q member 5)
- KIF6 (kinesin family member 6)
- MYL2 (myosin light chain 2)
- NPPB (natriuretic peptide B)
- PTPRG (protein tyrosine phosphatase receptor type G)
- SLC8A2 (solute carrier family 8 member A2)
- ST8SIA1 (ST8 alpha-N-acetyl-neuraminide alpha-2,8-sialyltransferase 1)

Gene set: PMC9528698-NIHMS1835045-supplement-Supp Table 59 4.xlsx-TTN control-Gene TTN
Study: PMC9528698
